absent claw
Xenopus tropicalis, Xenbase phenotype annotations

Absence of claw.

Identifier: XPO:0124947
Synonyms: missing claw

Genes whose perturbation gives this phenotype (1):
- hoxc13 (homeobox C13): CRISPR PMID:38499530
